Organism: Homo sapiens
Source: miEAA, GO Annotations indirect mature

microRNAs (175):
hsa-let-7a-3p, hsa-miR-103a-3p, hsa-miR-106a-3p, hsa-miR-107, hsa-miR-122-5p, hsa-miR-1227-3p, hsa-miR-124-3p, hsa-miR-1273h-5p, hsa-miR-1275, hsa-miR-129-5p, hsa-miR-1306-5p, hsa-miR-1307-3p, hsa-miR-130a-3p, hsa-miR-130b-3p, hsa-miR-1343-5p, hsa-miR-143-5p, hsa-miR-148a-5p, hsa-miR-149-3p, hsa-miR-15a-5p, hsa-miR-15b-5p, hsa-miR-16-5p, hsa-miR-185-3p, hsa-miR-1910-3p, hsa-miR-1911-3p, hsa-miR-193b-3p,
hsa-miR-195-5p, hsa-miR-1976, hsa-miR-208a-3p, hsa-miR-208b-3p, hsa-miR-212-5p, hsa-miR-24-3p, hsa-miR-25-3p, hsa-miR-301a-3p, hsa-miR-301b-3p, hsa-miR-30b-3p, hsa-miR-30c-1-3p, hsa-miR-30c-2-3p, hsa-miR-3122, hsa-miR-3135b, hsa-miR-3145-5p, hsa-miR-3160-3p, hsa-miR-3165, hsa-miR-3184-5p, hsa-miR-32-5p, hsa-miR-34b-3p, hsa-miR-3614-5p, hsa-miR-3621, hsa-miR-363-3p, hsa-miR-363-5p, hsa-miR-3652,
hsa-miR-3658, hsa-miR-3664-3p, hsa-miR-3666, hsa-miR-3667-5p, hsa-miR-367-3p, hsa-miR-3674, hsa-miR-3675-5p, hsa-miR-3689a-3p, hsa-miR-3689b-3p, hsa-miR-3689c, hsa-miR-377-5p, hsa-miR-378a-5p, hsa-miR-383-3p, hsa-miR-3913-5p, hsa-miR-3934-3p, hsa-miR-423-5p, hsa-miR-424-5p, hsa-miR-4283, hsa-miR-4284, hsa-miR-4295, hsa-miR-4310, hsa-miR-4325, hsa-miR-4329, hsa-miR-4430, hsa-miR-4433a-3p,
hsa-miR-4437, hsa-miR-4477a, hsa-miR-4487, hsa-miR-4489, hsa-miR-450a-1-3p, hsa-miR-4514, hsa-miR-4524a-3p, hsa-miR-4524b-3p, hsa-miR-4525, hsa-miR-454-3p, hsa-miR-455-3p, hsa-miR-4638-5p, hsa-miR-4640-5p, hsa-miR-4645-5p, hsa-miR-4665-5p, hsa-miR-4673, hsa-miR-4692, hsa-miR-4707-5p, hsa-miR-4723-5p, hsa-miR-4726-5p, hsa-miR-4728-5p, hsa-miR-4729, hsa-miR-4732-5p, hsa-miR-4753-3p, hsa-miR-4757-5p,
hsa-miR-4768-3p, hsa-miR-4768-5p, hsa-miR-4779, hsa-miR-483-5p, hsa-miR-485-5p, hsa-miR-497-5p, hsa-miR-499a-5p, hsa-miR-5008-5p, hsa-miR-5010-5p, hsa-miR-504-3p, hsa-miR-508-5p, hsa-miR-5186, hsa-miR-519a-3p, hsa-miR-519b-3p, hsa-miR-519c-3p, hsa-miR-519d-5p, hsa-miR-548ao-3p, hsa-miR-550b-2-5p, hsa-miR-558, hsa-miR-5584-3p, hsa-miR-5587-3p, hsa-miR-5693, hsa-miR-5698, hsa-miR-6081, hsa-miR-6085,
hsa-miR-6086, hsa-miR-6089, hsa-miR-625-5p, hsa-miR-640, hsa-miR-6499-3p, hsa-miR-6500-3p, hsa-miR-6511a-5p, hsa-miR-6512-3p, hsa-miR-6513-5p, hsa-miR-6516-5p, hsa-miR-655-5p, hsa-miR-665, hsa-miR-6720-5p, hsa-miR-6744-3p, hsa-miR-6744-5p, hsa-miR-6745, hsa-miR-6763-3p, hsa-miR-6779-5p, hsa-miR-6780a-5p, hsa-miR-6785-5p, hsa-miR-6788-5p, hsa-miR-6790-3p, hsa-miR-6799-5p, hsa-miR-6809-3p, hsa-miR-6813-5p,
hsa-miR-6817-3p, hsa-miR-6821-3p, hsa-miR-6832-5p, hsa-miR-6833-3p, hsa-miR-6838-5p, hsa-miR-6843-3p, hsa-miR-6848-3p, hsa-miR-6849-3p, hsa-miR-6870-5p, hsa-miR-6873-3p, hsa-miR-6878-3p, hsa-miR-6883-5p, hsa-miR-6884-5p, hsa-miR-6890-5p, hsa-miR-7106-5p, hsa-miR-7110-3p, hsa-miR-7111-5p, hsa-miR-7157-5p, hsa-miR-766-3p, hsa-miR-7703, hsa-miR-7977, hsa-miR-887-5p, hsa-miR-92a-3p, hsa-miR-92b-3p, hsa-miR-939-5p

microRNA set: DNA cytosine deamination (GO:0070383)
